Ventricular Premature Complexes
Homo sapiens, Rat Genome Database disease ontology annotations

A type of cardiac arrhythmia with premature contractions of the HEART VENTRICLES. It is characterized by the premature QRS complex on ECG that is of abnormal shape and great duration (generally >129 msec). It is the most common form of all cardiac arrhythmias. Premature ventricular complexes have no clinical significance except in concurrence with heart diseases.

Identifier: DOID:9007033
Synonyms: Premature Ventricular Beat; Premature Ventricular Beats; Premature Ventricular Complex; Premature Ventricular Contraction; Premature Ventricular Contractions; PVC
Parent terms: is a Premature Cardiac Complexes
Evidence codes: EXP inferred from experiment; IAGP association of genotype and phenotype

Genes annotated directly (15):
- CACNA1C (calcium voltage-gated channel subunit alpha1 C): IAGP from ClinVar PMID:25741868
- DSC2 (desmocollin 2): IAGP from ClinVar PMID:25741868
- FLNC (filamin C): IAGP from ClinVar PMID:17576681
- IL2RA (interleukin 2 receptor subunit alpha): IAGP from ClinVar PMID:23261300
- LMNA (lamin A/C): IAGP from ClinVar PMID:26573435
- MASP2 (MBL associated serine protease 2): IAGP from ClinVar PMID:25741868
- MYBPC3 (myosin binding protein C3): IAGP from ClinVar PMID:11499719
- NOS3 (nitric oxide synthase 3): EXP from CTD PMID:11761419
- PRKAG2 (protein kinase AMP-activated non-catalytic subunit gamma 2): IAGP from ClinVar PMID:24033266
- PTPN11 (protein tyrosine phosphatase non-receptor type 11): IAGP from ClinVar PMID:25741868
- SEC23B (SEC23 homolog B, COPII component): IAGP from ClinVar PMID:19561605
- TAB2 (TGF-beta activated kinase 1 (MAP3K7) binding protein 2): IAGP from ClinVar PMID:25741868
- TGFB3 (transforming growth factor beta 3): IAGP from ClinVar
- TGFBR1 (transforming growth factor beta receptor 1): IAGP from ClinVar PMID:10025408
- TSC2 (TSC complex subunit 2): IAGP from ClinVar PMID:25741868
